Organism: Homo sapiens
Source: miEAA, NPInter mature

microRNAs (33):
hsa-miR-130a-3p, hsa-miR-383-5p, hsa-miR-19a-3p, hsa-miR-449b-3p, hsa-miR-199b-3p, hsa-miR-301b-3p, hsa-miR-1200, hsa-miR-199a-3p, hsa-miR-92a-2-5p, hsa-miR-3152-3p, hsa-miR-301a-3p, hsa-miR-4278, hsa-miR-203a-3p, hsa-miR-34c-3p, hsa-miR-3141, hsa-miR-4297, hsa-miR-1291, hsa-miR-3193, hsa-miR-148b-3p, hsa-miR-3162-5p, hsa-miR-449a, hsa-miR-34a-3p, hsa-miR-148a-3p, hsa-miR-16-1-3p, hsa-miR-130b-3p,
hsa-miR-135a-3p, hsa-miR-3202, hsa-miR-608, hsa-miR-1249-3p, hsa-miR-19b-1-5p, hsa-miR-4295, hsa-miR-454-3p, hsa-miR-152-3p

microRNA set: ROGDI
